# Abnormal Renal Tubule Epithelium Morphology MP:0009640

Organism: Mus musculus
Source: Enrichr library MGI Mammalian Phenotype Level 4 2024
Set type: genes associated with a phenotype
Resource: http://www.informatics.jax.org/

Genes (29):
- Ano1 (anoctamin 1, calcium activated chloride channel)
- Aqp11 (aquaporin 11)
- Arhgdia (Rho GDP dissociation inhibitor alpha)
- Bbs10 (Bardet-Biedl syndrome 10)
- Bcl2 (B cell leukemia/lymphoma 2)
- Bdkrb2 (bradykinin receptor, beta 2)
- Dact3 (dishevelled-binding antagonist of beta-catenin 3)
- Dcn (decorin)
- Ddr1 (discoidin domain receptor family, member 1)
- Fan1 (FANCD2/FANCI-associated nuclease 1)
- G6pc1 (glucose-6-phosphatase catalytic subunit 1)
- Gcnt2 (glucosaminyl (N-acetyl) transferase 2)
- Gstz1 (glutathione transferase zeta 1 (maleylacetoacetate isomerase))
- Lamb2 (laminin, beta 2)
- Lin7c (lin-7 homolog C, crumbs cell polarity complex component)
- Man2b1 (mannosidase 2, alpha B1)
- Mgat5b (mannoside acetylglucosaminyltransferase 5, isoenzyme B)
- Mocos (molybdenum cofactor sulfurase)
- Naglu (alpha-N-acetylglucosaminidase (Sanfilippo disease IIIB))
- Nfat5 (nuclear factor of activated T cells 5)
- Nos3 (nitric oxide synthase 3, endothelial cell)
- Nphs2 (nephrosis 2, podocin)
- Prdx6 (peroxiredoxin 6)
- Rrm2b (ribonucleotide reductase M2 B (TP53 inducible))
- Slc4a4 (solute carrier family 4 (anion exchanger), member 4)
- Xdh (xanthine dehydrogenase)
- Tgfb2 (transforming growth factor, beta 2)
- Tlr4 (toll-like receptor 4)
- Trpv5 (transient receptor potential cation channel, subfamily V, member 5)
